Organism: Bos taurus
Source: Gene Ontology annotations
Aspect: molecular function
Evidence codes: IEA electronic annotation; ISS sequence or structural similarity

Genes annotated directly (4):
- FNTA (farnesyltransferase, CAAX box, subunit alpha): enables, IEA; ISS
- PGGT1B: enables, IEA; ISS
- RABGGTA: enables, IEA
- RABGGTB: enables, IEA

GO term: protein geranylgeranyltransferase activity
Catalysis of the covalent addition of a geranylgeranyl (20-carbon isoprenoid) group via thioether linkages to a cysteine residue at or near the C terminus of a protein.
Identifier: GO:0004661
Synonyms: protein-cysteine geranylgeranyltransferase activity
Parent terms: is a protein prenyltransferase activity
Child terms with annotated genes: CAAX-protein geranylgeranyltransferase activity (2); Rab geranylgeranyltransferase activity (3)
